Organism: Homo sapiens
Source: miEAA, NPInter mature

microRNAs (2):
- hsa-miR-3167
- hsa-miR-876-5p

microRNA set: RP11-351O1.4
